Organism: Mus musculus
Source: MSigDB 2026.2.Mm, GO molecular function

Members (27):
Capn3, Csrp1, Csrp2, Csrp3, Dag1, Dmd, Jph1, Krt18, Krt19, Mybpc1, Mybpc2, Mybpc3, Mybph, Myh11, Myl1, Myl2, Myl6, Myl6b, Mylpf, Myom1, Myom3, Nexn, Pdlim3, Plec, Synm,
Tcap, Ttn

Gene set: GOMF_STRUCTURAL_CONSTITUENT_OF_MUSCLE
structural constituent of muscle
Exact source: GO:0008307
